GO term: tRNA-specific adenosine deaminase activity
Species: Nakaseomyces glabratus CBS 138
Database: Gene Ontology annotations
Description: Catalysis of the reaction: adenosine + H2O = inosine + NH4+, in a tRNA molecule.
Identifier: GO:0008251
Synonyms: tRNA-adenosine deaminase activity
Parent terms: is a adenosine deaminase activity; is a catalytic activity, acting on a tRNA
Child terms with annotated genes: tRNA-specific adenosine-34 deaminase activity (1)
Aspect: molecular function
Evidence codes: IEA electronic annotation

Genes annotated directly (1):
- CAGL0H07733g: enables, IEA

Further genes annotated to more specific terms (1):
CAGL0A00847g
